Organism: Homo sapiens
Source: Harmonizome dataset CTD Gene-Disease Associations
Set type: disease
Association: gene-disease associations by manual literature curation
Measurement: association by literature curation

Genes (533):
EGFR, CP, AHR, IFNG, CAT, ACSL1, SAA1, ACSL5, TNF, TXNDC5, ABCB1, LEP, PTGER4, IL13, IL10, IL1B, CRP, CD69, TAC1, FCGR1A, COL2A1, VEGFA, ADIPOQ, IL6, GSK3B,
MPO, STAT3, STAT1, CALCA, ACSL4, TNFRSF11B, IL4, CCL3, NOS2, TGFB1, PTGS2, CCL2, IL5, CXCL8, CCL5, ICAM1, IL1A, CSF2, NFKBIA, NFE2L2, FOS, NR3C1, RELA, VCAM1, XIAP,
HMOX1, IL2, TIMP1, CXCL10, NFKB1, BCL2, EGF, MAPK14, CASP9, CPT1A, PLA2G2A, S100A9, EGR1, FAS, MAPK1, CASP8, TP53, IGF1, SOD1, IL12B, CDKN1A, BAK1, CCN2, MAPK3, HPGD,
CXCR4, GPX1, FASLG, PARP1, TFRC, MCL1, BAX, CTNNB1, DUSP1, UCP1, TNFRSF10B, CASP1, BCL2L1, CASP3, IL17A, CDKN1B, PTGS1, BIRC3, CHUK, PTGES, NOS3, NPPB, FN1, IL3, DUSP10,
SOD2, MAPK8, MMP1, NR2F2, MMP9, APP, GCLC, HIF1A, FGF2, HGF, CEBPB, SP1, CXCL1, PPARGC1A, SPP1, TIMP2, MMP3, SELL, DDIT3, PPARA, CD86, RELB, GADD45A, ACTA2, PLA2G4A,
CD40, CEBPA, CCNA2, TIMP3, SLC20A1, CCNB1, ABCC2, ADM, CDK2, CSRP3, TNFRSF1A, TLR2, CX3CL1, MYD88, BIRC2, CYCS, JAK1, PLK4, CFLAR, NGF, ANXA1, SERPINE1, NQO1, TNFRSF10A, SLC2A4,
IL1RN, TOP2A, G6PD, CDK1, HSP90B1, AKT1, KLF4, FOXO1, MYC, PCK1, EDN1, IL12A, DNAJB9, MSMO1, LGALS1, CXCL2, ACACB, EIF2S1, CYP3A4, C3, CASP7, CD44, AGT, IGF1R, CDK4,
JUN, TNFSF10, CTSD, BMP4, AIFM1, CXCL12, MMP2, LTBR, LBP, CYP17A1, BID, RHOQ, GFAP, HSPA5, ABCC4, RORC, PPAT, JUND, PPARD, COL1A1, CCL20, CALR, SYK, ALB, FBP1,
IGFBP3, RXRA, TNFSF11, ASS1, S100A8, ATF3, EPO, PTK2, THBS1, BBC3, IGFBP4, CD68, AGR2, CYBB, JAK2, CD22, CCNG1, GATA3, THBD, INS, CREB1, IRS1, CSF1, CD36, PSAT1,
IL18, BAD, CYP2C19, TLR4, CXCL9, COL3A1, EDNRB, FADD, CLU, VIM, PLSCR1, ITGA4, ANXA3, GRB10, IL12RB2, SELE, TNFSF14, CCND1, HNF4A, BIRC5, PLAUR, CYP2E1, IL2RA, RPS6KA3, MDM2,
LCN2, ANGPT1, NR1H3, NOX4, TALDO1, CDH1, MAPK4, CD14, ACADM, FABP4, UCP2, BCL3, CCNE1, MUC1, SMAD4, RPS6KB1, NDUFS3, COL1A2, AQP1, COX4I1, MAPK9, CSF1R, VASP, RB1, PLAU,
SLC2A2, LPIN1, SDC2, F2, MIF, PDGFA, MACF1, ZEB1, MT1A, MTHFD2, MCM7, SELP, PACC1, PDGFRB, CCL4, MTOR, CEBPD, PRKCA, SRC, CASP6, NFKB2, PRKCB, EIF2A, GPAM, SULF1,
VAV3, GPX2, ABCC1, RARA, CYBA, SCPEP1, LRRFIP1, PECAM1, FADS1, TGFA, IFNB1, NFKBIB, KLF5, SPHK1, MMP7, ICAM3, ERCC8, SCD, JUNB, AKT2, TMT1A, TMPO, H2AX, TXN, MRPL24,
APOE, RRM2, DKK1, GJA1, AQP7, LDHB, XDH, ACOX1, NPY1R, EEF1A1, HP, GRN, ERN1, NCF2, ECH1, STAT5B, TGFB2, MT3, MAP2K6, FSTL1, AZIN1, NDRG1, ALPL, ITGB3, SHMT1,
RAMP2, GPAT3, MYH7, NCF1, RAB1A, ODC1, STAR, SLCO2A1, PRKACB, LY6E, NPC2, HLA-DRA, KLF9, FOXA1, SMC4, HSPA1A, GSR, PPIF, CHKA, HSPB1, GSTM3, TEAD4, OLFML3, ASPH, CYP24A1,
ATF4, HDAC1, ACTB, POR, PTGIS, UGT1A6, ELOVL6, CCR2, HMGB2, GSN, PPARG, CAPG, CSTF2, SELENOP, PMAIP1, CDC6, CYP1B1, GUCY1B1, ITPR1, UBE2C, FOSL1, TFDP1, PPP2R5A, GSTM1, SLC40A1,
GGT1, CES3, GSTA2, DFFA, GOT1, EPX, INSR, CBR1, RAD17, GCLM, TXNRD1, INHBA, SFTPB, ADAM17, PCNA, ITGB2, FGFR1, F2R, SLC16A1, TAGLN, TK1, UCP3, FKBP5, PGD, AQP3,
CGA, ITGA2, RUNX1, NR4A1, ALOX5, THY1, LZTFL1, ADAMTS4, UGT1A1, CEBPG, SCP2, RASD1, HSPD1, KDR, SIRT1, LOX, CCL7, TJP1, GSTP1, IGFBP5, SPTAN1, BDNF, ABCA1, G6PC1, PTPRR,
SPARC, MMP16, ATP5F1C, BNIP2, LDLR, CYP2C9, IL15, ATP2B1, ECI1, FGR, ADCY9, NDUFS5, RPS6, PIK3R1, CASP2, HBEGF, SH3BP5, CDV3, PDGFB, FOXRED2, ARG1, BNIP3, ATP2A2, TGIF1, CKM,
MAP2K1, AARS1, TIMM17A, RUNX2, FUCA1, SLC2A1, MKI67, SLC27A2, ITGA5, PPP3CA, ETS1, HSPA8, WT1, CCN4, SLC25A33, H2BC5, ITGB1, SFPQ, KLF2, DHRS3, SMAD3, RETN, EPHX2, ADA, COL18A1,
ANXA2, SARS1, CTNND1, GDF15, PLAT, ARNT, CD74, SESN1, ERRFI1, RAC1, TRAF3, ACACA, PYCARD, CCR5, TUBB3, RPS6KA4, SETDB2, TAFA5, IRF3, PAK2, FLOT1, COX6B1, NPPA, DES, ID1,
CFB, UBE2H, PRKCI, DLK1, FZD5, TYRO3, BST2, H1-10

Gene list: Arthritis, Experimental
Link: http://ctdbase.org/detail.go?type=disease&acc=MESH:D001169
